# GCUCCAG

Organism: Gallus gallus
Source: miEAA, miRBase Seed family mature

microRNAs (1):
- gga-miR-1712-5p
